Relations of Homo sapiens CNN2 in curated interaction databases, through Pathway Commons

CNN2 interacts with AAR2 (BioGRID) [PMID 28515276]; ABAT (BioGRID) [PMID 35831314]; ACTA2 (BioGRID) [PMID 22939629]; ACTB (BioGRID/HPRD) [PMID 12388067, 34079125]; ACTC1 (BioGRID) [PMID 30890647]; AHCY (IntAct) [PMID 28877994]; AKR1C2 (BioGRID) [PMID 35831314]; ALAD (IntAct/BioGRID) [PMID 26186194, 28514442]; ALDH8A1 (BioGRID) [PMID 26344197]; ANXA1 (BioGRID) [PMID 35831314]; APEX1 (BioGRID) [PMID 28986522]; ATE1 (IntAct/BioGRID) [PMID 26186194, 28514442, 33961781]; BICD2 (BioGRID) [PMID 28718761]; BRCA1 (BioGRID) [PMID 26831064]; CD81 (BioGRID) [PMID 23463506]; CDH1 (BioGRID) [PMID 25468996]; CFTR (IntAct/BioGRID) [PMID 26618866, 36012204]; CIT (BioGRID) [PMID 31586073]; CNN3 (IntAct/BioGRID) [PMID 26186194, 28514442, 33961781]; CTTN (IntAct) [PMID 28877994]; DYNC1I2 (BioGRID) [PMID 35831314]; DYRK1A (BioGRID) [PMID 30979931]; EFTUD2 (BioGRID) [PMID 28515276]; EGLN3 (IntAct/BioGRID) [PMID 26972000]; ELAVL1 (BioGRID) [PMID 19322201].
CNN2 interacts with ERP44 (BioGRID) [PMID 22863883]; ESR2 (BioGRID) [PMID 29509190]; FN1 (IntAct/BioGRID) [PMID 19738201]; FSCN1 (BioGRID) [PMID 22939629]; FUBP1 (BioGRID) [PMID 22863883]; GBF1 (BioGRID) [PMID 31519766]; GSK3B (BioGRID) [PMID 30711629]; HIF1AN (IntAct/BioGRID) [PMID 26972000]; HNRNPH2 (BioGRID) [PMID 22939629]; HSPA1A (BioGRID) [PMID 32687490]; HSPA1B (BioGRID) [PMID 32687490]; HSPA7 (BioGRID) [PMID 32687490]; HSPA8 (IntAct/BioGRID) [PMID 28514442, 32687490, 33961781]; KIF23 (BioGRID) [PMID 31586073]; LAGE3 (BioGRID) [PMID 22863883]; MAT2B (BioGRID) [PMID 22863883]; MTAP (BioGRID) [PMID 26344197]; MTSS2 (BioGRID) [PMID 33961781]; NAGK (IntAct/BioGRID) [PMID 28514442, 33961781]; NAPA (IntAct) [PMID 28877994]; NAPG (IntAct) [PMID 28877994]; OGA (BioGRID) [PMID 35831314]; PAN2 (BioGRID) [PMID 23398456]; PDCD10 (BioGRID) [PMID 22863883]; PHGDH (IntAct) [PMID 28877994].
CNN2 interacts with PHLPP1 (BioGRID) [PMID 33397691]; PIH1D1 (BioGRID) [PMID 28515276]; PLEKHA4 (BioGRID) [PMID 31091453]; PLEKHA7 (IntAct) [PMID 28877994]; PRKN (BioGRID) [PMID 35256949]; RAB11A (BioGRID) [PMID 37232246]; RAB4A (BioGRID) [PMID 35271311]; RAF1 (BioGRID) [PMID 36244648]; RECQL4 (BioGRID) [PMID 29229926]; RIGI (BioGRID) [PMID 32513696]; RPN1 (IntAct) [PMID 28877994]; RPRD1B (IntAct) [PMID 28877994]; RPSA (IntAct) [PMID 28877994]; RRBP1 (IntAct) [PMID 28877994]; RSPRY1 (IntAct) [PMID 28877994]; SAFB (IntAct) [PMID 28877994]; SDC4 (IntAct) [PMID 28877994]; SEC13 (IntAct) [PMID 28877994]; SEC23A (IntAct) [PMID 28877994]; SEC23B (IntAct) [PMID 28877994]; SEC24C (IntAct) [PMID 28877994]; SEH1L (IntAct) [PMID 28877994]; SEMA7A (IntAct) [PMID 28877994]; SEPHS1 (IntAct) [PMID 28877994]; SEPTIN2 (IntAct) [PMID 28877994].
CNN2 interacts with SEPTIN7 (IntAct) [PMID 28877994]; SERPINH1 (IntAct) [PMID 28877994]; SET (IntAct) [PMID 28877994]; SETD1A (IntAct) [PMID 28877994]; SF1 (IntAct/BioGRID) [PMID 26344197, 28877994]; SFPQ (IntAct) [PMID 28877994]; SGF29 (IntAct) [PMID 28877994]; SGTA (IntAct) [PMID 28877994]; SH3GL1 (IntAct) [PMID 28877994]; SH3KBP1 (IntAct) [PMID 28877994]; SHKBP1 (IntAct) [PMID 28877994]; SIPA1L3 (IntAct) [PMID 28877994]; SLBP (IntAct) [PMID 28877994]; SMN1 (IntAct) [PMID 28877994]; SMN2 (IntAct) [PMID 28877994]; SMTN (IntAct) [PMID 28877994]; SNCA (BioGRID) [PMID 36634849]; SNRNP70 (IntAct) [PMID 28877994]; SNW1 (IntAct) [PMID 28877994]; SNX9 (IntAct) [PMID 28877994]; SORBS1 (IntAct) [PMID 28877994]; SORBS2 (IntAct) [PMID 28877994]; SPINT1 (IntAct) [PMID 28877994]; SPTAN1 (IntAct) [PMID 28877994]; SPTBN1 (IntAct) [PMID 28877994].
CNN2 interacts with SQSTM1 (IntAct) [PMID 28877994]; SRC (IntAct) [PMID 28877994]; SRRM2 (IntAct) [PMID 28877994]; SRRT (IntAct) [PMID 28877994]; SSR1 (IntAct) [PMID 28877994]; ST6GALNAC6 (BioGRID) [PMID 33961781]; STAU1 (BioGRID) [PMID 36232890]; STOML2 (IntAct) [PMID 28877994]; STON2 (IntAct) [PMID 28877994]; STRAP (BioGRID) [PMID 35831314]; TAX1BP1 (BioGRID) [PMID 33545068]; TES (BioGRID) [PMID 28378594]; TIPARP (BioGRID) [PMID 35439318]; TPM1 (BioGRID) [PMID 22939629]; TRAPPC4 (IntAct/BioGRID) [PMID 28514442]; TRAPPC9 (BioGRID) [PMID 26186194]; TRIM31 (BioGRID) [PMID 34650049]; TRIM67 (BioGRID) [PMID 36215168]; U2AF2 (BioGRID) [PMID 26641092]; UBQLN2 (BioGRID) [PMID 33277362]; YAP1 (BioGRID) [PMID 25796446]; ZDHHC5 (IntAct) [PMID 31402609]; ZRANB1 (BioGRID) [PMID 35944360]; ZYX (BioGRID) [PMID 22939629].